Organism: Homo sapiens
Source: DoRothEA, low-confidence levels D and E
Confidence scale: A (highest, curated) to E (lowest, predicted from motifs or co-expression)

Confidence D, negative mode of regulation (1):
HLA-G

Confidence D, positive mode of regulation (12):
- GLI2 (GLI family zinc finger 2)
- PVR (PVR cell adhesion molecule)
- FOXA2 (forkhead box A2)
- BMP4 (bone morphogenetic protein 4)
- PTCH2 (patched 2)
- VMP1 (vacuole membrane protein 1)
- WNT7B (Wnt family member 7B)
- SMO (smoothened, frizzled class receptor)
- SHH (sonic hedgehog signaling molecule)
- MTSS1 (MTSS I-BAR domain containing 1)
- TNFRSF10A (TNF receptor superfamily member 10a)
- PTCH1 (patched 1)

Transcription factor: GLI3 (GLI family zinc finger 3)
